LYNA.LYN
Homo sapiens, PTMsigDB

Category: kinase substrate sites from in vitro kinase-to-phosphosite screens

Substrates and sites (64):
- ABCF1 (ATP binding cassette subfamily F member 1): Y250
- EEF1A2 (eukaryotic translation elongation factor 1 alpha 2): Y29
- Q6ZSR9: Y28
- SEC16A (SEC16 homolog A, endoplasmic reticulum export factor): Y311
- VIM (vimentin): Y53; Y61
- CDK13 (cyclin dependent kinase 13): Y399
- NIBAN1 (niban apoptosis regulator 1): Y132
- SMC3 (structural maintenance of chromosomes 3): Y228
- CDK11B (cyclin dependent kinase 11B): Y449
- RPL23A (ribosomal protein L23a): Y74
- TJAP1 (tight junction associated protein 1): Y277
- SLC7A6OS (solute carrier family 7 member 6 opposite strand): Y300
- CDC5L (cell division cycle 5 like): Y511
- RPL4 (ribosomal protein L4): Y264
- PSMD9 (proteasome 26S subunit, non-ATPase 9): Y41
- MOB1B (MOB kinase activator 1B): Y26
- SAP30BP (SAP30 binding protein): Y149
- FLNB (filamin B): Y1407
- HSPE1 (heat shock protein family E (Hsp10) member 1): Y76
- EMD (emerin): Y95
- P31941-2: Y118; Y124
- EWSR1 (EWS RNA binding protein 1): Y222
- PABPC1 (poly(A) binding protein cytoplasmic 1): Y291; Y297
- BAIAP2L1 (BAR/IMD domain containing adaptor protein 2 like 1): Y380
- WDR44 (WD repeat domain 44): Y11
- FLNA (filamin A): Y1632
- CAPZB (capping actin protein of muscle Z-line subunit beta): Y232
- LYN (LYN proto-oncogene, Src family tyrosine kinase): Y316; Y321; Y193; Y194; Y306; Y460; Y473
- PSMA2 (proteasome 20S subunit alpha 2): Y57
- YTHDF2 (YTH N6-methyladenosine RNA binding protein F2): Y37
- DSG2 (desmoglein 2): Y968; Y979
- MYH9 (myosin heavy chain 9): Y754
- NSFL1C (NSFL1 cofactor): Y95
- DIDO1 (death inducer-obliterator 1): Y1700
- NUCLEOLIN (nucleolin multifunctional protein): Y462
- ERI1 (exoribonuclease 1): Y66
- ATP2B1 (ATPase plasma membrane Ca2+ transporting 1): Y1093
- RPSA (ribosomal protein SA): Y156
- HNRNPA3 (heterogeneous nuclear ribonucleoprotein A3): Y351
- ATG2B (autophagy related 2B): Y2012
- ERP29 (endoplasmic reticulum protein 29): Y66
- RICTOR (RPTOR independent companion of MTOR complex 2): Y1330
- SND1 (staphylococcal nuclease and tudor domain containing 1): Y109
- PGAM1 (phosphoglycerate mutase 1): Y92
- RIPOR1 (RHO family interacting cell polarization regulator 1): Y360
- INPPL1 (inositol polyphosphate phosphatase like 1): Y190; Y1135
- HCK (HCK proto-oncogene, Src family tyrosine kinase): Y390
- CDK6 (cyclin dependent kinase 6): Y24
- EDC3 (enhancer of mRNA decapping 3): Y225
- NUP98 (nucleoporin 98 and 96 precursor): Y1112
- DSTN (destrin, actin depolymerizing factor): Y82; Y85
- AMPD2 (adenosine monophosphate deaminase 2): Y116
- PXN (paxillin): Y88
- CPD (carboxypeptidase D): Y1129
- LPP (LIM domain containing preferred translocation partner in lipoma): Y317; Y297
- PSMB5 (proteasome 20S subunit beta 5): Y125; Y133
- STIP1 (stress induced phosphoprotein 1): Y95
- PPP1R11 (protein phosphatase 1 regulatory inhibitor subunit 11): Y64
- FASN (fatty acid synthase): Y2454
- CNBP (CCHC-type zinc finger nucleic acid binding protein): Y68
- C5orf24 (chromosome 5 open reading frame 24): Y35
- RBM3 (RNA binding motif protein 3): Y127
- ATIC (5-aminoimidazole-4-carboxamide ribonucleotide formyltransferase/IMP cyclohydrolase): Y289; Y292
- PLEC (plectin): Y3225
